# Breast Cancer, Familial Male

Organism: Homo sapiens
Source: DisGeNET, all sources
Class: Neoplastic Process

Score below 0.1, mostly text-mined (6):
BRCA2, BRCA1, ERBB2, HIF1A, PIK3CA, CHEK2

UMLS: C1861906
